Organism: Homo sapiens
Source: miEAA, miRWalk GO mature

microRNAs (22):
- hsa-let-7a-5p
- hsa-let-7b-5p
- hsa-miR-1-3p
- hsa-miR-103a-3p
- hsa-miR-1229-3p
- hsa-miR-124-3p
- hsa-miR-1301-3p
- hsa-miR-148b-3p
- hsa-miR-16-5p
- hsa-miR-186-5p
- hsa-miR-193b-3p
- hsa-miR-26b-5p
- hsa-miR-30d-5p
- hsa-miR-32-5p
- hsa-miR-320a-3p
- hsa-miR-326
- hsa-miR-335-5p
- hsa-miR-421
- hsa-miR-532-3p
- hsa-miR-744-5p
- hsa-miR-92a-3p
- hsa-miR-99a-5p

microRNA set: GO0005740 mitochondrial envelope
